Organism: Homo sapiens
Source: DisGeNET, all sources
Class: Disease or Syndrome

Score 0.3 or more (4):
COL4A3 COL4A5 COL4A4 MYH9

Score 0.1 to 0.3 (2):
- COL4A6 (collagen type IV alpha 6 chain)
- MFF-DT (MFF divergent transcript)

Score below 0.1, mostly text-mined (45):
- ACE (angiotensin I converting enzyme)
- REN (renin)
- ACSL4 (acyl-CoA synthetase long chain family member 4)
- ACE2 (angiotensin converting enzyme 2)
- DDR1 (discoidin domain receptor tyrosine kinase 1)
- IGAN1 (IgA nephropathy)
- ACVR2A (activin A receptor type 2A)
- AGT (angiotensinogen)
- CASR (calcium sensing receptor)
- CLCN5 (Cl-/H+ antiporter 5)
- CYP24A1 (cytochrome P450 family 24 subfamily A member 1)
- EGF (epidermal growth factor)
- EGFR (epidermal growth factor receptor)
- FCGRT (Fc gamma receptor and transporter)
- CFH (complement factor H)
- HLA-DRB1 (major histocompatibility complex, class II, DR beta 1)
- IGBP1 (immunoglobulin binding protein 1)
- LAMA5 (laminin subunit alpha 5)
- LOXL2 (lysyl oxidase like 2)
- LRPAP1 (LDL receptor related protein associated protein 1)
- MITF (melanocyte inducing transcription factor)
- MKI67 (marker of proliferation Ki-67)
- MMP3 (matrix metallopeptidase 3)
- MMP9 (matrix metallopeptidase 9)
- NPHP1 (nephrocystin 1)
- PAX2 (paired box 2)
- PAX3 (paired box 3)
- STAT3 (signal transducer and activator of transcription 3)
- ZEB1 (zinc finger E-box binding homeobox 1)
- TG (thyroglobulin)
- TGFB1 (transforming growth factor beta 1)
- TRPC6 (transient receptor potential cation channel subfamily C member 6)
- VHL (von Hippel-Lindau tumor suppressor)
- ZNF185 (zinc finger protein 185 with LIM domain)
- PIEZO1 (piezo type mechanosensitive ion channel component 1 (Er blood group))
- AMMECR1 (AMMECR nuclear protein 1)
- CHP1 (calcineurin like EF-hand protein 1)
- SOSTDC1 (sclerostin domain containing 1)
- B3GAT1 (beta-1,3-glucuronyltransferase 1)
- MIB1 (MIB E3 ubiquitin protein ligase 1)
- INF2 (inverted formin 2)
- COQ8B (coenzyme Q8B)
- CFHR5 (complement factor H related 5)
- RHOV (ras homolog family member V)
- MIR21 (microRNA 21)

Disease: Alport Syndrome
UMLS: C1567741
